autoinducer AI-2 transmembrane transport
Pseudomonas aeruginosa PAO1, Gene Ontology annotations

The process in which (2R,4S)-2-methyltetrahydrofuran-2,3,3,4-tetrol (autoinducer AI-2) is transported across a membrane. AI-2 is produced by prokaryotes and is believed to play a role in quorum sensing.

Identifier: GO:1905887
Synonyms: (2R,4S)-2-methyltetrahydrofuran-2,3,3,4-tetrol transmembrane transport; AI-2 transmembrane transport; autoinducer 2 transmembrane transport
Parent terms: is a polyol transmembrane transport
Aspect: biological process
Evidence codes: IBA biological aspect of ancestor

Genes annotated directly (3):
- PA1007 (hypothetical protein): involved in, IBA
- PA1625 (hypothetical protein): involved in, IBA
- PA2651 (hypothetical protein): involved in, IBA
